Organism: Canis lupus familiaris
Source: Gene Ontology annotations
Aspect: biological process
Evidence codes: IBA biological aspect of ancestor; IEA electronic annotation

Genes annotated directly (1):
- FTSJ3 (FtsJ RNA 2'-O-methyltransferase 3): involved in, IEA; IBA

Genes annotated directly: involved in, IBA; IEA (6):
DIMT1, FBL, FBLL1, LOC478072, METTL5, TFB1M

Genes annotated directly: involved in, IEA (5):
- MRM1
- NSUN3 (NOP2/Sun RNA methyltransferase 3)
- TFB2M (transcription factor B2, mitochondrial)
- TRMT112 (tRNA methyltransferase activator subunit 11-2)
- ZCCHC4 (zinc finger CCHC-type containing 4)

Further genes annotated to more specific terms (9):
- METTL16 (methyltransferase 16, RNA N6-adenosine)
- ALG9 (ALG9 alpha-1,2-mannosyltransferase)
- EMG1 (EMG1 N1-specific pseudouridine methyltransferase)
- NSUN5 (NOP2/Sun RNA methyltransferase 5)
- MRM3
- BUD23
- NSUN6 (NOP2/Sun RNA methyltransferase 6)
- NOP2 (NOP2 nucleolar protein)
- METTL15 (methyltransferase like 15)

GO term: rRNA methylation
The posttranscriptional addition of methyl groups to specific residues in an rRNA molecule.
Identifier: GO:0031167
Parent terms: is a rRNA modification; is a RNA methylation
Child terms with annotated genes: rRNA 2'-O-methylation (2); rRNA base methylation (9)
